Phenotype: increased lipid peroxidation
Species: Schizosaccharomyces pombe
Database: PomBase single-locus phenotype annotations
Description: A cellular process phenotype in which a lipid peroxidation is increased.
Identifier: FYPO:0008397
Parent terms: is a abnormal level of cell damage
Child terms with annotated genes: increased lipid peroxidation during stationary phase (1)

Genes whose perturbation gives this phenotype (1):
- ppr2 (PPR repeat-containing protein Ppr2): ppr2delta (deletion, Flow cytometry data) PMID:35657410
